Organism: Homo sapiens
Source: Orphanet rare diseases and associated genes

Associated genes (1):
- PDE4D (phosphodiesterase 4D): disease-causing germline mutation(s) (loss of function), PMID:24203977

Disease: PDE4D haploinsufficiency syndrome
PDE4D haploinsufficiency syndrome is a rare syndromic intellectual disability characterized by developmental delay, intellectual disability, low body mass index, long arms, fingers and toes, prominent nose and small chin.
Identifier: ORPHA:439822
Parent terms: is a Multiple congenital anomalies/dysmorphic syndrome-intellectual disability; is a Genetic multiple congenital anomalies/dysmorphic syndrome-intellectual disability
